Disease: arrhythmogenic right ventricular dysplasia 5
Species: Xenopus tropicalis
Database: Alliance of Genome Resources disease annotations
Description: An arrhythmogenic right ventricular dysplasia that has material basis in heterozygous mutation in the TMEM43 gene on chromosome 3p25.
Identifier: DOID:0110074
Synonyms: arrhythmogenic right ventricular cardiomyopathy 5; ARRHYTHMOGENIC RIGHT VENTRICULAR CARDIOMYOPATHY, TYPE 5; arrhythmogenic right ventricular dysplasia, type 5; ARVC5; ARVD5; familial arrhythmogenic right ventricular dysplasia 5
Parent terms: is a arrhythmogenic right ventricular cardiomyopathy; is a autosomal dominant disease
Evidence codes: IEA electronic annotation

Associated genes (2):
- rpsa (ribosomal protein SA): implicated via orthology, IEA based on Rpsa (Mmu)
- tmem43 (transmembrane protein 43): implicated via orthology, IEA based on TMEM43 (Hsa), Tmem43 (Dme)
